negative regulation of nitrosative stress-induced intrinsic apoptotic signaling pathway
Canis lupus familiaris, Gene Ontology annotations

Any process that stops, prevents or reduces the frequency, rate or extent of intrinsic apoptotic signaling pathway in response to nitrosative stress.

Identifier: GO:1905259
Synonyms: down regulation of intrinsic apoptotic signaling pathway in response to nitrosative stress; down regulation of nitrosative stress-induced intrinsic apoptotic signaling pathway; down-regulation of intrinsic apoptotic signaling pathway in response to nitrosative stress; down-regulation of nitrosative stress-induced intrinsic apoptotic signaling pathway; downregulation of intrinsic apoptotic signaling pathway in response to nitrosative stress; downregulation of nitrosative stress-induced intrinsic apoptotic signaling pathway
Parent terms: is a regulation of nitrosative stress-induced intrinsic apoptotic signaling pathway; is a negative regulation of intrinsic apoptotic signaling pathway
Regulates: negatively regulates intrinsic apoptotic signaling pathway in response to nitrosative stress
Aspect: biological process
Evidence codes: IEA electronic annotation

Genes annotated directly (1):
- DNAJA1 (DnaJ heat shock protein family (Hsp40) member A1): involved in, IEA
